Gene set: CHL1
Species: Homo sapiens
Database: Harmonizome dataset CCLE Cell Line Gene Expression Profiles
Set type: cell line
Association: gene-cell line associations by differential expression of gene across cell lines
Measurement: gene expression by microarray

High expression (415):
CLEC12B, ANKS1B, MOG, LRRN1, CDH19, WSCD2, FRMD7, MTMR9LP, PRB1, IPO8, MGC16025, COL9A1, MRO, FAM9B, ADRA1B, ANKRD54, TTL, GNAL, B3GAT1, GAK, IGSF21, SLC2A13, PTPRG, PRKAR1A, TCEAL8,
RPS19BP1, LDHB, C3orf52, POLR2F, CRYBG1, NOL12, DHX36, CNDP1, CREM, VASH1, FAM216B, H1-9P, AK8, GSTA3, GATA4, CHRM5, TRIM48, SLITRK3, SEZ6L, PNLIP, ZNF536, SLN, ACRV1, CHAF1B, FST,
CNTNAP2, PCDHB18P, SCARA5, GRK5, DACT2, COL11A2, PATE2, CDK18, LCN10, ISCA1, ITGA9, PMP2, ASAH1, RXRG, ARHGEF10L, THAP7, MATN3, OTOGL, STAT5B, PTRH1, RECQL, PDE3A, SCARF2, RPRD1A, AGAP1,
UBTD2, TNFRSF19, CHL1, GRM3, TBC1D2B, LDB2, GPR83, BARX2, THAP7-AS1, EPB41L3, CNST, GBX2, LZTR1, TOMM22, RNF144A, MARCHF2, FARP2, SLC35F3, HYLS1, EXOSC10, LRRC4B, SSU72, SGSM3, LMCD1, ILKAP,
PTGDS, ANKRD29, ITIH5, ADCY2, SLC6A12, FLT1, UTP20, SIRT2, B3GNT7, TP53I13, RAE1, OLFML2B, UBXN2A, LINC00312, TCEAL7, NPTX2, COL11A1, GOLT1B, SLC9A3, LOC100507351, SEC14L4, NOSTRIN, NDUFB10, ADAM23, URI1,
CNTN6, RNF130, CNP, FAR2, STK25, LINC02905, TMEM177, KIAA0319L, PDXP, ZCCHC17, LRRC8C-DT, GABRG3, TRPM3, ATP1B4, CARNS1, NAV2, CHADL, CMAS, AGAP3, ANKRD6, FGFRL1, TMEM163, RHBDD2, NR4A1, FAM124A,
AEBP2, FAM135B, EXOC3L2, ADARB2, NLGN4X, SOX10, ID4, CNPY2, KLHL22, GATA5, MIEF1, CMTM5, GALR1, PCDHB5, MERTK, PDIA4, GCAT, SORBS1, SOX8, C2orf72, TNFSF8, DNER, FOXC2, PLEKHA5, DIRAS1,
MOXD1, WDR86, CRKL, PLXNB3, PCK1, LOC100506388, ETNK1, ZHX2, AGFG1, HMGB3P1, SNAP29, ATP6V0A4, TNRC6C, PTPDC1, ATP1B3, WFIKKN2, PTGS1, SPHK1, PCDHB8, CTH, PARD3B, ZNF74, SEMA4C, ARPC1B, ONECUT1,
STXBP5, ZNF560, CUL4A, SLITRK2, SLCO1C1, SCCPDH, MYDGF, FZD3, PAX9, RAB33A, HAPLN4, PCDH18, ALX1, IFI35, BEX4, URB1, BIN3, NT5DC2, STK32B, MLLT1, NLGN1, MANF, MFF, C1orf105, SLC13A5,
PCBP4, C9orf72, LRRC34, PON2, TMEM117, PLP1, SLC9A3-OT1, TMEM132C, MORF4L2, LMBRD1, SEPTIN9, BDH2, EXOSC4, DIPK1C, TRPV2, JAM3, ZNF611, LINC01588, ABCB4, P2RY1, CBY1, TBL1X, PDZRN4, CIMAP1C, SSUH2,
DCTN5, YTHDF2, PDE6D, METTL21C, FBXO16, EMC2, LRRC63, DERA, SHISA2, TTYH1, TNKS, NREP, SFT2D2, NME4, TRIM58, ZNF660, RIDA, OCA2, SYNGR1, RFLNB, POP1, ZBTB38, ERN1, MGST1, RFTN2,
DLGAP2, ERFE, RIMS1, RPS6KC1, CLCN3, CAPRIN2, PDIA6, SLC7A2, MYRF, SH3BGR, EIF3L, RASSF8, CCDC68, GPC2, HS3ST2, NFASC, CTNNA1, RAB9BP1, SZRD1, CCDC167, MMP16, C1orf198, CD200, NTS, CHRM1,
SLC24A4, PABIR3, AGK, PLOD3, TPT1-AS1, PIEZO2, CLDN20, MAGI2, KCNIP1, TMEM132D, PFDN4, COL9A3, ACSL1, HCCAT5, INHA, SRGAP3, CZIB, GABBR2, FGFR2, EVI5, OR5V1, BTBD8, B3GAT3, PNLIPRP2, FAM20A,
SLC22A17, MCAM, COL14A1, FUS, ZFAND5, OPCML, PDGFRL, TAB1, MMP15, GLI3, NKX6-1, JOSD1, MMP14, LMTK1, BAALC, NPRL3, TCF24, AMER2, CADM4, ZNF208, FBXL21P, PLCL2, PMP22, CSNK1E, RHEB,
SGTA, CDR1, ANKRD39, LRCH3, PDLIM3, SEPTIN2, PPFIBP1, PCID2, KISS1R, PAX3, PARP8, TF, ZNF174, PLAAT5, POLR2G, CXCL12, COPA, WDR77, MAG, ENTREP2, TMTC2, SCARB1, PI4KA, PDIA2, PRIMA1,
SOX5, RHAG, SLC24A3, EFS, SGIP1, MGAT3, LOC100506860, CRYBB2, ABCA8, OST4, HTRA2, SHOX2, MROH8, RCAN3, DTD2, SSR2, AMPH, PXDN, MPZ, BEX3, IRS2, SYNDIG1, SCRG1, SLC44A1, MTDH,
GAS7, HBQ1, ANO7, THAP9, ANK3, KLHL14, PCYT1B, RWDD2A, FAAP20, RAB3C, OBSL1, SGK1, CD96, SDF2L1, ATP9B

Low expression (333):
PEX39, GABRR2, SH2D1B, IQCN, CLEC3A, IRS4, CELA3B, ALOX12B, MBL1P, LOC100505650, NSG1, FLJ32955, BIN2, LOC148696, EBF2, FASLG, FBXO34, ROBO4, SPICE1, GPIHBP1, UBASH3A, PUM1, RBP2, GABRP, DCAF4,
TLX1, REXO6P, NTN5, TVP23A, TCP11, TMEM86A, RAB22A, ZNF865, YTHDF1, DIDO1, ARHGAP25, LRRC18, ZNF497, PAK5, SPAG6, SLC51B, JMJD8, TDRD9, FHAD1, UBB, PARP11, CD177, CYTIP, MIAT, GMEB2,
SAP30L, WDR90, GCLC, HCG4B, IDUA, ZNF423, FCER2, ITIH1, LOC153684, WFDC10B, KIF26B, LOC100507530, CACNA1E, TBC1D23, BANF2, NCCRP1, GNAT1, EEF1AKMT1, ESRG, RANBP3L, TSPAN16, LINC00612, DNAJC5, SPATA8, ZNF280D,
KRT6A, LOC100507140, GID8, CABS1, PART1, NEURL2, KLHL3, LTA, ZBTB7C-AS2, DPEP2, LIN28A, WDR81, SFTPB, ADHFE1, NFAM1, CEP89, LOC100507384, PRSS1, CACNG8, MMP19, LOC400548, KAAG1, SEPTIN12, DDR2, DCN,
XAGE3, VAPB, ACP3, TPD52L2, KNCN, FBXO4, HLA-DQB2, NTRK3, BTBD9, CCL13, ADIPOQ, WFDC12, SYPL2, ZFP57, KLHDC7A, MZF1, UGT2B17, RFESD, COL6A6, DBH-AS1, ERVFRD-1, CASP16P, KRT74, PROZ, JPH2,
KCNH7, KIR3DL2, ALOXE3, FAM131B, TMEM42, COL13A1, KLK4, NRK, RHBDD1, TGM6, CFAP97D1, PAX5, CIBAR1-DT, VN1R5, SPATA32, SLC17A4, AQP4-AS1, PILRA, LCE3D, KRT12, KRABD1-AS1, TAC4, ERC2-IT1, PLA2G12B, LINC01555,
TAGAP, TEX41, MINK1, KDM2A, TMCC1, BOLA1, SCN4A, TAS2R7, LOC100505918, DNM1P46, C3orf49, EYA2, REN, RASGRP4, ICOS, NRROS, LOC400794, SNORA71B, MEOX1, LOC285627, C1orf94, GLOD5, MCMDC2, HEPACAM2, POU2AF1,
AKAP4, EDAR, HTRA4, TMSB4Y, CATSPER1, ADH7, DKFZP434A062, ZNF248, DNAH1, TBC1D10C, KIAA1614, LOC100507283, SLC14A2, AHSG, JCHAIN, SIK3, IHH, LOC100268168, OR7C2, PROX1, CLEC1A, C21orf91-OT1, SLC30A2, SNX5, PKD1L1-AS1,
USP12, ERICH4, KCP, ANGPTL8, UMOD, CD47, PTPN5, TTC27, STUM, RUNX2, TNNT3, APH1B, CALCA, DNAJC21, CFLAR, LINC00242, PPP1R13L, BIRC2, CALHM1, TNXB, ZNF335, C10orf71, UVRAG-DT, GK2, FGFBP1,
ACKR5, GBP5, LOC100506470, S1PR4, TNFSF15, CCDC148, WNT7A, WDR24, MAN2B2, TRIM29, NECTIN4, SRY, LINC01565, CCDC178, CD2, SERPINH1, ABI1, TLR5, HTR3B, NFATC2, TRARG1, LINC00520, EPCIP, ADAM6, PAH,
GABRA6, FOXJ1, UGT2B15, RPRML, BCO1, SHLD1, SBSPON, HTRA3, ADPRHL1, LMO4, LINC00545, AKAP19, PRKACG, ZBTB11, ZNF654, KLHL40, TSPYL6, KLF17, LOC100130815, TGM5, LILRB5, TMEM176A, C2, DNAH11, CSF1R,
LOC100507330, IFNA1, SLCO2A1, LINC00540, RAD1, LOC100506374, OSBPL2, BNC1, KLK12, GAL3ST3, IER5, OR51B6, CMKLR2, SSX5, SMOC1, CLDN10, DHRS12, MS4A6E, ALPL, YWHAB, GABRR3, CDX2, LOC100652911, PDGFRA, TRIM78P,
CCDC190, HOXA-AS3, OFCC1, TASP1, PLIN1, SYT4, PSG1, DNAJC1, FFAR2, S100A5, NDST4, B4GALNT2, INPP5D, C20orf203, FGR, SPATA46, GIMAP8, GRPR, TTC22, ANKRD26, SYT5, BDKRB1, NAAA, TBC1D25, SPACA3,
ARHGAP26, SIGLEC17P, F8, ERLN, PMEL, USP6, KIF2B, DCC
